Organism: Homo sapiens
Source: Enrichr library Rare Diseases AutoRIF ARCHS4 Predictions
Set type: genes associated with a disease
Resource: https://amp.pharm.mssm.edu/geneshot/

Genes (200):
ANXA11 MAN2B1 ERBB3 MARK2 ELF5 DIAPH1 SSH3 TAOK2 CLCN7 P2RX2 TMEM127 FCGRT PTBP1 MAPK13 EML3 UBTF CTSD MYO9B ARAP1 ENGASE VCX SIGLEC1 AC234582.1 SART1 LENG8
USF2 DENND4B TNFSF13 DOT1L PLCB2 SRCAP AP1B1 TNFRSF1B TAF15 MGAT1 KCNQ1 DPP7 PIM3 OGFR RPS6KA1 ZBTB42 GRK2 CDC42BPG INTS1 KDM5C DVL3 AC234582.2 MOGS STXBP2 TAF1C
PXMP4 CHMP4B TMEM259 TNFRSF14 UPF1 MAPKAPK2 PIEZO1 INPPL1 EHBP1L1 MAN2C1 PPP6R1 TMEM63A ARHGAP27 VIPR1 U2AF2 CSK NUMA1 ELF4 NUP210 GCN1 SNRNP70 SUPT6H CTSZ BLTP2 CAPN15
GRN SUN2 ISY1-RAB43 CCAR2 SYMPK EMILIN2 ATP13A1 ARHGEF2 SH3GLB2 UNC93B1 ARHGEF1 SLC12A7 PIK3R5 IL10RA ZSWIM8 ANAPC2 SH3BP1 DCAF15 ZNF316 PRKCD TEP1 SEPTIN9 PRSS8 VPS37C RAB1B
RGL2 NDOR1 TMC6 ZDHHC5 TJP3 GAK PHRF1 FBRS CPSF1 TCIRG1 PRPF19 FUS EIF4G1 BCL3 ARRDC1 SMARCD2 MAP3K11 ACIN1 BAG6 POLR2A ATXN2L MINK1 LGALS9 CLASRP KMT2B
PARP10 ADA2 SEC16A TYMP PRKCSH ELMO3 WDR81 TPCN1 UNC13D STAT6 STAB1 GRAMD4 GANAB PLXNB2 CPSF7 MLLT6 BRD2 TNRC18 PKD1P1 XAB2 LRCH4 JUP CANT1 RAB5C MCM3AP
ADAM15 APH1A PBX2 ARHGEF11 CNOT12 HCFC1 SF1 PRRC2A CSF1R SLC38A10 HNRNPL GRINA CTSH VCX3A BAZ2A LAMP1 GAA CSNK1G2 PRSS22 AKT1 SMG5 NUCB1 CD68 ARHGAP4 NBEAL2
CORO1B RHPN1 ATP2A3 TYK2 SRRM2 HNRNPUL1 TRAPPC10 ALDH3B2 RXRA PCNX3 GSE1 DNM2 RAB35 ST14 KDM2A CD163 CTDSP1 C1QC ZMIZ2 ZNF710 SPINT1 SLC15A3 SBNO2 REXO1 RAPGEF1

Gene set: Pneumocystic carinii pneumonia
